Phenotype: Pericarditis
Organism: Homo sapiens
Source: Human Phenotype Ontology gene annotations
Inflammation of the sac-like covering around the heart (pericardium).
Identifier: HP:0001701
Synonyms: Swelling or irritation of membrane around heart
Parent terms: is a Abnormal pericardium morphology; is a Serositis
Child terms with annotated genes: Constrictive pericarditis (1)

Genes with this phenotype in their diseases (42):
- HLA-DRB1 (major histocompatibility complex, class II, DR beta 1): Giant cell arteritis (ORPHA:397, occasional); Systemic-onset juvenile idiopathic arthritis (ORPHA:85414, occasional)
- NOD2 (nucleotide binding oligomerization domain containing 2): Blau syndrome (ORPHA:90340, occasional); Blau syndrome (OMIM:186580, 2/45); YAO SYNDROME (OMIM:617321)
- C4A (complement C4A (Chido/Rodgers blood group)): Behçet disease (ORPHA:117, occasional)
- TREX1 (three prime repair exonuclease 1): systemic lupus erythematosus (OMIM:152700)
- DOCK11 (dedicator of cytokinesis 11): autoinflammatory disease, multisystem, with immune dysregulation, X-linked (OMIM:301109, 2/2)
- LACC1 (laccase domain multifunctional purine nucleosidase 1): Systemic-onset juvenile idiopathic arthritis (ORPHA:85414, occasional)
- CTLA4 (cytotoxic T-lymphocyte associated protein 4): Granulomatosis with polyangiitis (ORPHA:900, occasional)
- PTPN22 (protein tyrosine phosphatase non-receptor type 22): Giant cell arteritis (ORPHA:397, occasional); Granulomatosis with polyangiitis (ORPHA:900, occasional)
- UBAC2 (UBA domain containing 2): Behçet disease (ORPHA:117, occasional)
- LCK (LCK proto-oncogene, Src family tyrosine kinase): severe combined immunodeficiency due to LCK deficiency (OMIM:615758, 1/1)
- KLRC4 (killer cell lectin like receptor C4): Behçet disease (ORPHA:117, occasional)
- TNFRSF1A (TNF receptor superfamily member 1A): Tumor necrosis factor receptor 1 associated periodic syndrome (ORPHA:32960, very frequent)
- STAT4 (signal transducer and activator of transcription 4): Behçet disease (ORPHA:117, occasional)
- IL12A (interleukin 12A): Behçet disease (ORPHA:117, occasional)
- HLA-B (major histocompatibility complex, class I, B): Giant cell arteritis (ORPHA:397, occasional); Reactive arthritis (ORPHA:29207, occasional); Behçet disease (ORPHA:117, occasional)
- FAS (Fas cell surface death receptor): Behçet disease (ORPHA:117, occasional)
- IL6 (interleukin 6): Systemic-onset juvenile idiopathic arthritis (ORPHA:85414, occasional)
- PRTN3 (proteinase 3): Granulomatosis with polyangiitis (ORPHA:900, occasional)
- HBA1 (hemoglobin subunit alpha 1): Hemoglobin Bart's fetalis syndrome (ORPHA:163596, occasional)
- FCGR2A (Fc gamma receptor IIa): systemic lupus erythematosus (OMIM:152700)
- DNASE1 (deoxyribonuclease 1): systemic lupus erythematosus (OMIM:152700)
- MIF (macrophage migration inhibitory factor): Systemic-onset juvenile idiopathic arthritis (ORPHA:85414, occasional)
- IRF4 (interferon regulatory factor 4): Whipple disease (ORPHA:3452, occasional)
- CCR1 (C-C motif chemokine receptor 1): Behçet disease (ORPHA:117, occasional)
- HLA-DPB1 (major histocompatibility complex, class II, DP beta 1): Granulomatosis with polyangiitis (ORPHA:900, occasional)
- IL10 (interleukin 10): Behçet disease (ORPHA:117, occasional)
- IL23R (interleukin 23 receptor): Behçet disease (ORPHA:117, occasional)
- PMM2 (phosphomannomutase 2): PMM2-CDG (ORPHA:79318, very rare); PMM2-congenital disorder of glycosylation (OMIM:212065, 5/20)
- HBA2 (hemoglobin subunit alpha 2): Hemoglobin Bart's fetalis syndrome (ORPHA:163596, occasional)
- CD4 (CD4 molecule): Whipple disease (ORPHA:3452, occasional)
- ERAP1 (endoplasmic reticulum aminopeptidase 1): Behçet disease (ORPHA:117, occasional)
- RNU7-1 (RNA, U7 small nuclear 1): Aicardi-Goutieres syndrome 9 (OMIM:619487, 1/16)
- MEFV (MEFV innate immunity regulator, pyrin): Familial Mediterranean fever (ORPHA:342, very rare); autosomal recessive familial Mediterranean fever (OMIM:249100); Behçet disease (ORPHA:117, occasional)
- TLR4 (toll like receptor 4): Behçet disease (ORPHA:117, occasional)
- IL12A-AS1 (IL12A antisense RNA 1): Behçet disease (ORPHA:117, occasional)
- NF1 (neurofibromin 1): neurofibromatosis type 1 (OMIM:162200, 1/118)
- PRG4 (proteoglycan 4): Camptodactyly-arthropathy-coxa-vara-pericarditis syndrome (ORPHA:2848, occasional)
- FCGR2B (Fc gamma receptor IIb): systemic lupus erythematosus (OMIM:152700)
- HLA-DPA1 (major histocompatibility complex, class II, DP alpha 1): Granulomatosis with polyangiitis (ORPHA:900, occasional)
- IFNGR1 (interferon gamma receptor 1): Behçet disease (ORPHA:117, occasional)
- P4HA2 (prolyl 4-hydroxylase subunit alpha 2): Giant cell arteritis (ORPHA:397, occasional)
- MAF (MAF bZIP transcription factor): Aymé-Gripp syndrome (ORPHA:1272, occasional); Ayme-Gripp syndrome (OMIM:601088, 6/15)
